Organism: Homo sapiens
Source: Enrichr library PFOCR Pathways 2023
Set type: genes read from a pathway figure of a published paper
Resource: https://pfocr.wikipathways.org/

Genes (10):
CYP17A1 STAR SULT2A5 CYP11A1 HSD3B1 SULT2A4 HSD3B2 CYB5A SULT2A6 SULT2A1

Set: PMC5761485 F1
Study: PMC5761485
